Organism: Mus musculus
Source: Alliance of Genome Resources curated wild-type expression
Aspect: anatomical structure

Genes expressed here (11):
- Wnt2b (wingless-type MMTV integration siteWNT): (TS28, RNA in situ)
- Wnt5a (WNT family member 5A): (TS28, RNA in situ)
- Wnt5b (WNT family member 5B): (TS28, RNA in situ)
- Dnmt3a (DNA methyltransferase 3A): (TS28, RNA in situ)
- Dnmt1 (DNA methyltransferase 1): (TS28, RNA in situ)
- Kdm1a (lysine (K)-specific demethylase 1A): (TS28, RNA in situ)
- Wnt9a (WNT family member 9A): (TS28, RNA in situ)
- Srd5a2 (steroid 5 alpha-reductase 2): (TS28, RNA in situ)
- Rspo3 (R-spondin 3): (TS28, RNA in situ)
- Axin2 (axin 2): (TS28, RNA in situ)
- Lef1 (lymphoid enhancer binding factor 1): (TS28, RNA in situ)

Further genes annotated to more specific terms (1):
- Acta2 (actin alpha 2, smooth muscle, aorta)

Structure: anterior prostatic interstitium
Identifier: EMAPA:29802
Parent terms: part of anterior prostate gland
Child terms with annotated genes: smooth muscle of anterior prostate (3); rest of interstitium of anterior prostate (9)
